Transcription factor: SOX21 (SRY-box transcription factor 21)
Species: Homo sapiens
Database: ChEA3 tissue library, breast
Content: genes co-expressed with the factor in samples of this tissue

Co-expressed genes (300):
SLC66A2P1, RP11-347H15.6, PRSS3P5, SYF2P1, TOMM22P3, RP11-113D6.3, OR10B1P, CTBP2P3, AC016696.1, RP11-788A1.1, WBP1LP11, PITX3, RP11-12D5.3, IFNA5, TSEN15P3, IGHV3-54, RP11-158C21.2, KRTAP9-12P, RP11-457P14.6, RPL12P45, HTR1A, RPL12P40, MYO1H, RPL30P6, ZACNP1,
CNN2P1, FKBP4P8, RP1-144C9.2, KRTAP12-4, FTLP16, SLC6A18, RP11-758I14.2, SDHCP1, JPH3, RP11-643N23.2, AC006326.3, OR5F2P, RP5-1014O16.1, SLC22A11, RP4-620E11.5, AC114783.1, NAP1L4P2, OR7E97P, H1-7, REM2, IL27, KCNV2, CHCHD4P5, RP11-350E12.5, RPL23AP3,
OR7A10, RP11-136I13.1, PPY, OR2J3, RPL6P2, CLIC4P3, GSTM2P1, KRTAP10-12, CD300C, RP6-29D12.2, CFL1P8, AC005255.6, KRT3, OR10H5, OR51A5P, RP11-139E19.2, OR13J1, PSMA3P1, KRT18P14, GLRA4, HMGN2P21, MTND4P8, GPHB5, OR6C75, RP11-368M16.6,
PRM2, TRGV5P, LETM1P2, ACTL7A, GEMIN8P3, TEX44, KRT35, TSEN2P1, OR5M3, CDH16, RP11-832N8.1, FKBP4P7, TRBV29OR9-2, RPL23AP83, TMEM59L, DEFT1P, RPL36AP33, GK2, RPL12P18, RP11-320P11.1, RP11-566K19.8, RP11-328P23.2, ERVW-2, RABGEF1, RPL17P35,
TRBV7-2, MYBPC3, CYCSP44, PRM3, CYCSP40, TMEM38A, RP11-216M21.8, PHOX2A, RP4-673D20.3, ASIP, AL356806.3, PAICSP2, LRRC3C, OR2AG2, FAM25BP, RP11-629P16.1, SLC29A4P1, LCN8, SLC5A11, STOML1, RP11-388E23.3, SLC25A5P9, ZNRF4, RP11-535I24.2, RP11-160N1.8,
OR6L1P, ATP6V1E1P1, RPN1, SUPT20HL1, C20orf202, CNIH2, MAPKAPK5P1, SPATA31F3, ADGRB2, RAB6B, SOX3, OR7H1P, RPSAP65, RP11-336N8.2, RP11-374M1.10, NYNRIN, GS1-388B5.3, OR7E19P, OR8D2, RP11-767C4.1, DPF1, MBL3P, CTD-2021A8.2, TNP2, TRBV10-3,
SCRT1, KIR2DS4, CTD-2571E19.3, TNFRSF8, C11orf87, OR14K1, OR7E154P, RP11-415K20.1, RP11-203F10.1, OR9Q2, NKX6-1, RP11-340I6.5, TRBV20OR9-2, MAGEE2, CTD-2195M18.2, SAGE3P, RPS17P8, QRFP, EGLN1P1, RPL12P43, FTLP4, SLC6A2, KIF4B, APOBR, ESPNL,
SLX9P3, RP11-146D12.5, SLC25A47P1, TARS2P1, CD40, RP11-561N12.5, PPP2R2B, ZSCAN1, YPEL4, CYP11B2, CTD-2026D23.1, RP11-364M6.1, GAST, CDV3P1, OR51V1, RPL23AP72, SRRM4, AC012354.8, RP11-1166P10.6, FGD2, DKKL1P1, OR8R1P, MAFA, SCN2B, SIGLEC20P,
RPL35AP35, CDRT15, CICP11, IGHV1-24, CCM2L, PRPF40B, TRIM60P19, RP11-77O7.1, ALG1L12P, BSN, PHKG1P2, RP4-756H11.4, GPR148, DBX1, CHCT1, RP1-95L4.4, BHLHE23, RP11-555K2.2, RPL23AP41, RUNDC3B, ABC12-47964100C23.1, RP1-319M7.2, TEX26, PAICSP3, ARF1P3,
DNAH17, PROK1, RP4-593M8.1, HNRNPDLP4, USP17L5, RP11-814E24.3, NPAS4, GPC5, RPS2P1, RP11-613E4.4, RPL23AP12, VPS37D, RP11-478C1.8, ABCC6P2, TRBV11-3, FAM153CP, CTD-2587H24.1, SIGLEC1, OR2Y1, RP11-344N17.12, PRDM10, DOCK11P1, RCC2P4, FAM166AP10, ATP5MC2P1,
HGH1, LUZP2, TPT1P8, NTN1, SLC22A25, TEX13D, CCDC63, SUMO2P3, RP11-568K15.2, ASMT, ERP29P1, DGKG, RP11-219H23.2, NTRK1, OR8A1, AC118758.1, ALX1, RP11-385J1.3, TMEM179, RP11-740N7.4, RP11-639F1.3, HMGB3P23, OR7A15P, RP11-497H16.7, PCMTD1P2,
GARIN5B, RP11-149F8.4, SOX8, ABHD17AP9, OR51T1, RP11-402P6.15, HRK, SLC25A6P1, CRYGB, ISM2, WAS, ANKRD23, GPR142, GHRHR, OR1E1, RPL5P11, KASH5, OR4C11, KRTAP5-4, RP11-86K22.1, OR10Q2P, OR1S2, HSPB9, RP11-589C21.2, RP5-1042K10.12
